Organism: Canis lupus familiaris
Source: Gene Ontology annotations
Aspect: molecular function
Evidence codes: IBA biological aspect of ancestor; IEA electronic annotation

Genes annotated directly (1):
- PNMT: enables, IEA; IBA

GO term: phenylethanolamine N-methyltransferase activity
Catalysis of the reaction: S-adenosyl-L-methionine + phenylethanolamine = S-adenosyl-L-homocysteine + N-methylphenylethanolamine.
Identifier: GO:0004603
Parent terms: is a N-methyltransferase activity; is a S-adenosylmethionine-dependent methyltransferase activity
